Gene set: Blastocyst Disintegration
Species: Homo sapiens
Database: Harmonizome dataset DisGeNET Gene-Phenotype Associations
Link: https://www.disgenet.org/browser/0/1/0/C0012684
Set type: phenotype
Association: gene-phenotype associations curated from genetic association studies
Measurement: genetic association by data aggregation from genome-wide association and other genetic association studies

Genes (7):
GPX4 GRK2 LCMT1 LIF PARG SLC31A1 UBE2N
